Organism: Mus musculus
Source: miEAA, NPInter precursor

microRNAs (2):
mmu-mir-214, mmu-mir-224

microRNA set: NONMMUG020832
